Organism: Escherichia coli K-12
Source: Enrichr library PPI Hub Proteins
Set type: proteins that physically interact with the named protein or belong to its complex
Resource: http://amp.pharm.mssm.edu/X2K

Genes (152):
allS, mntR, tpiA, recR, clpP, gpsA, argF, yfhR, dnaX, mukB, gpmM, ydhW, fliD, xerC, mraZ, nei, csrA, stfQ, trg, rstA, ompR, clsB, era, rluD, rflP,
rsmH, GLTX2, pykF, groL, aroC, ydaT, ldtA, sbcC, carA, bioC, ligA, trxC, nac, dbpA, hns, fabD, modF, phnD, ybaQ, basR, yhaK, mukE, xapA, miaB, mtn,
yfjR, accA, yahD, trmD, ppsR, mngR, dld, dpiA, lpxB, aspS, pabB, yebC, CFBPC, ydcS, mhpE, ribF, HYDA2, dapA, recJ, ptrR, OORA, pgl, ftsE, yciI, ung,
yafN, roxA, groS, recB, yahB, ychA, atpD, manA, purL, yfiE, aaeR, hslV, lysS, RDXA, pta, rplF, prs, yqgF, fnr, cspE, livG, yqiB, nimR, ddpD, arcA,
ygbJ, dnaB, yggI, mltG, melR, sucC, rnk, wcaA, hsdM, dut, yahF, argS, tusA, panC, hemA, cyoA, KATA, fumC, cynS, yfeS, greA, abpB, yeaK, thiS, bioA,
thrC, gltD, narY, yidL, pphB, betI, hycH, ypjB, metK, livK, ddpF, ispU, xerD, stpA, lacA, rbsK, proB, pgrR, ydjF, pth, nsrR, rdgC, leuC, bipA, cbpA,
rfbD, glcD

Gene set: PRS
